Disease: breast adenocarcinoma
Species: Xenopus tropicalis
Database: Alliance of Genome Resources disease annotations
Description: A breast carcinoma that originates in the milk ducts and/or lobules (glandular tissue) of the breast.
Identifier: DOID:3458
Synonyms: adenocarcinoma of breast; adenocarcinoma of the breast; mammary adenocarcinoma
Parent terms: is a adenocarcinoma; is a breast carcinoma
Child terms with annotated genes: mammary Paget's disease (1)
Evidence codes: IEA electronic annotation

Associated genes (11):
- ksr1 (kinase suppressor of ras 1): implicated via orthology, IEA based on KSR1 (Hsa)
- mxi1 (MAX interactor 1, dimerization protein): implicated via orthology, IEA based on Mxi1 (Rno)
- cat.3 (catalase, gene 3): marker via orthology, IEA based on CAT (Hsa)
- fgfr3 (fibroblast growth factor receptor 3 (achondroplasia, thanatophoric dwarfism)): implicated via orthology, IEA based on FGFR3 (Hsa)
- cat.2 (catalase, gene 2): marker via orthology, IEA based on CAT (Hsa)
- brca1 (breast cancer 1): implicated via orthology, IEA based on BRCA1 (Hsa)
- cyp1b1 (cytochrome P450 family 1 subfamily B member 1): marker via orthology, IEA based on Cyp1b1 (Rno)
- ccne1 (cyclin E1): implicated via orthology, IEA based on CCNE1 (Hsa)
- tnf (tumor necrosis factor): implicated via orthology, IEA based on TNF (Hsa)
- muc1 (mucin 1, cell surface associated): marker via orthology, IEA based on MUC1 (Hsa)
- cat (catalase, gene 1): marker via orthology, IEA based on CAT (Hsa)

Further genes annotated to more specific terms (1):
erbb2
